Relations of Homo sapiens CILP2 in MSigDB transcription factor motif sets, through Pathway Commons

CILP2 has its expression controlled by FOXF2; HNF1A; TFCP2; ZIC1.